# pentose-phosphate shunt, oxidative branch

Organism: Bos taurus
Source: Gene Ontology annotations
Aspect: biological process
Evidence codes: IBA biological aspect of ancestor; IEA electronic annotation

The branch of the pentose-phosphate shunt which involves the oxidation of glucose 6-P and produces ribulose 5-P, reduced NADP+ and carbon dioxide (CO2).

Genes annotated directly (4):
- G6PD (glucose-6-phosphate dehydrogenase): involved in, IEA
- PGD (phosphogluconate dehydrogenase): involved in, IBA; IEA
- PGLS (6-phosphogluconolactonase): involved in, IBA; IEA
- SPSB1 (splA/ryanodine receptor domain and SOCS box containing 1): involved in, IBA

Identifier: GO:0009051
Synonyms: oxidative branch, pentose pathway; oxidative pentose phosphate pathway; pentose phosphate pathway, oxidative branch; pentose phosphate shunt, oxidative branch; pentose-phosphate pathway, oxidative branch
Parent terms: is a NADPH regeneration; is a carbohydrate derivative metabolic process; part of pentose-phosphate shunt
